# regulation of exocyst localization (GO:0060178)

Organism: Homo sapiens
Source: miEAA, GO Annotations indirect mature

microRNAs (3):
- hsa-let-7b-5p
- hsa-miR-1-3p
- hsa-miR-34a-5p
